elongator holoenzyme complex
Drosophila melanogaster, Gene Ontology annotations

A heterohexameric protein complex composed two discrete heterotrimeric subcomplexes that is involved in modification of wobble nucleosides in tRNA.

Identifier: GO:0033588
Parent terms: is a intracellular protein-containing complex; is a catalytic complex
Aspect: cellular component
Evidence codes: IBA biological aspect of ancestor; IDA direct assay; IEA electronic annotation; IPI physical interaction

Genes annotated directly (6):
- Elp1 (Elongator complex protein 1): part of, IDA PMID:36302967; IPI PMID:36302967; IEA; IBA
- Elp2 (Elongator complex protein 2): part of, IDA PMID:36302967; IPI PMID:36302967; IEA; IBA
- Elp3 (Elongator complex protein 3): part of, IDA PMID:36302967; IPI PMID:36302967; IBA
- Elp4 (Elongator complex protein 4): part of, IDA PMID:36302967; IPI PMID:36302967; IEA; IBA
- Elp5 (Elongator complex protein 5): part of, IDA PMID:36302967; IPI PMID:36302967; IEA; IBA
- Elp6 (Elongator complex protein 6): part of, IDA PMID:36302967; IPI PMID:36302967; IEA; IBA
